Transcription factor: FEV (FEV transcription factor, ETS family member)
Species: Homo sapiens
Database: ChEA3 tissue library, retina
Content: genes co-expressed with the factor in samples of this tissue

Co-expressed genes (300):
TRAC, SNCB, RAB3A, CDK5R2, RTBDN, RDH8, GNG13, ANKRD33, ZNF385A, BICRAL, PRRT1, STXBP1, SLC17A7, ZNF467, MT3, MAP4K1, NAT16, TRAJ49, CIPC, VAMP2, LIN7B, ABCG4, MARCHF9, ASB8, PLEKHB1,
RASGRF1, NR1D1, IQSEC1, DUSP8, TSPAN7, CPNE6, HCN1, PCSK1N, TMEM138, ARL3, GNAO1, CALY, WNK2, PCBP3, SMAP2, MTATP6P1, RTN4RL1, TMEM108, NRTN, USP2, ATP6V0A1, FAM120B, DRD4, PTPRN, C1QL2,
CNRIP1, OR13J1, TPBGL, RTP5, SH3GL2, SAXO5, TCEAL6, SLC32A1, SYN1, GNAZ, ADRB1, ZFR2, PACSIN1, CFC1, SYNDIG1L, CFAP77, GSC2, AMIGO1, TAFA3, DRD2, ESPN, ACHE, COBLL1, RCAN2, TUSC2,
CX3CL1, VDAC1, RNF157, CDR1, TLCD3B, SNAP91, UNC5A, SGIP1, ENO2, HPCA, RERE, SMIM45, DSCAML1, TMCC2, UBE2QL1, KCNIP2, CDIP1, YPEL3, GRINA, MYL4, DTNBP1, POU6F1, ASPDH, SLC6A1, KAT5,
CAMK1D, BRD3OS, HIRIP3, ESRRB, SPINK4, MADD, GLS2, NECAP1, C1QL1, MAPK8IP2, MEF2D, OPN1LW, BBOF1, PDE6G, STX1B, GABARAPL2, TMEM59L, CAMTA1, SCAMP5, SP2, PIP4P1, ROGDI, SUSD6, RIMKLA, IDI2,
C19orf81, RCVRN, GAREM1, FAIM2, LBHD1, ANKRD34A, TOB2, REEP6, SLC24A2, SMIM29, MAK, ATP1B2, RETREG3, COX7A1, STAC2, AANAT, CEP120, VOPP1, SLC25A4, OPN1SW, CHRNA2, R3HDM2, BBS4, SNAP25, CABP1,
EIF4E1B, SYN2, LHFPL4, GABRG2, CLIP3, PEBP4, FAM222A, INAFM1, CHCHD10, SYNGR3, PTPRN2, KLHL11, SLC25A22, B4GAT1, DNAJC18, PVALB, GABRR1, DNM1, DYM, CYGB, NEURL1, NAPB, SULT4A1, STK35, ARR3,
CPLX3, LRTM1, GPR158, ABLIM2, IGSF21, SLC45A1, ZER1, NSF, KCNH2, ABHD10, PDZD2, NRN1L, SLC6A9, CCDC136, WDTC1, RP11-358N4.3, SEPTIN4, IFI27L2, TMEM221, PRIMA1, NEBL, CAMK2N2, SYCE3, AFF1, AMPH,
GRIN1, ARHGAP32, ARHGAP44, ATP6V0B, CDIPTOSP, CNGB1, NOL4L, SLC8A3, MAP7D2, SPPL2C, PPP2R5B, LCMT2, LINGO1, KLC2, JPH3, KDF1, HIPK2, PWWP2A, DIRAS2, AMACR, CBX4, TRNP1, C2CD2, TCEAL2, AGT,
GUCA1C, GOLGA2P1, DNAJC27, BACC1, RP11-291L22.9, RP11-624J6.2, DNAJC6, RAB4B, CEND1, SYNGR1, CPLX1, MT1F, CABP4, ATP11A, RAP1GAP, RP11-169I9.2, AKNA, ASPHD2, DHPS, KCNG4, VSNL1, AGAP1, GAL3ST3, NCOA1, KAT7,
INPP5J, CNN2P8, SPEF1, NRXN2, GOLGA1, MAPK4, TOM1L2, SLC24A3, HCN2, HAPLN4, CLCNKA, ABHD8, SUSD4, LINGO3, GLB1L2, TSHZ1, TTLL5, LGI3, RDH12, MCF2, CLEC2L, ABHD6, TPRG1L, BCAN, KCNC1,
BEX5, ADCY5, SNPH, MXRA7, CNNM1, MAPDA, DHRS11, DTX1, SPAG7, ALPL, FBXL15, ARHGEF11, PABPC1L2B, CKMT1B, LRRC24, PCSK2, SDR39U1, HPCAL4, PPM1H, MAP1LC3A, PNMA5, PNMA8B, DYNC1I1, PPP1R3F, ATXN1
